Gene set: proteus syndrome
Species: Homo sapiens
Database: Harmonizome dataset DISEASES Text-mining Gene-Disease Association Evidence Scores
Description: OMIM mapping confirmed by DO. [SN]. (Human Disease Ontology, DOID_13482)
Set type: disease
Association: gene-disease associations from automated text-mining of biomedical literature
Measurement: association by text-mining

Genes (47):
PTEN, LEFTY2, AGGF1, GLMN, LEFTY1, AKT1, LYPD1, PDCD10, AKT3, TNS1, KRIT1, SOX18, IKBKG, BMP2K, FOXC2, MTOR, RHEB, BRD4, TSC2, CNOT2, RASA1, BMPR1A, PITX2, FGF8, PIK3CA,
NF1, ACVRL1, AKT2, PKD1P6, GPC3, MYOG, STK11, TYRO3, MMP12, IGFBP2, RBFOX3, EIF4EBP1, MYOD1, PKD1, GNAS, NOTCH3, CDH2, RPS6KB1, NOTCH4, CALB2, BMP2, FGFR3
